Relations of Homo sapiens DENND10P1 in curated interaction databases, through Pathway Commons

DENND10P1 interacts with ALDH2 (HPRD) [PMID 16169070]; CLEC1A (BioGRID) [PMID 33961781]; DENND10 (IntAct/BioGRID) [PMID 28514442, 33961781]; HNRNPR (BioGRID) [PMID 33961781]; KRT80 (BioGRID) [PMID 33961781]; NABP2 (BioGRID) [PMID 33961781]; PRKN (BioGRID) [PMID 35256949]; TMEM256 (HPRD) [PMID 16169070]; TRIM67 (BioGRID) [PMID 36215168]; WHAMMP3 (BioGRID) [PMID 33961781].